Organism: Homo sapiens
Source: Rat Genome Database Pathway Ontology annotations
Evidence codes: EXP inferred from experiment; TAS traceable author statement

Genes annotated directly (1):
- HMGCR (3-hydroxy-3-methylglutaryl-CoA reductase): EXP from SMPDB; TAS PMID:18563955

Genes annotated directly: EXP from SMPDB (21):
ACAT2, CYP51A1, DHCR24, EBP, FDFT1, FDPS, GGPS1, HMGCS1, HSD17B7, IDI1, LIPA, LSS, MSMO1, MVD, MVK, NSDHL, PMVK, SC5D, SOAT1, SQLE, TM7SF2

Pathway: statin pharmacodynamics pathway
The pathway of statins-target interaction and of the biochemical or physiological responses to drug. Statins are a class of drugs used to lower cholesterol. They act as inhibitors of HMG-CoA reductase, the enzyme that catalyzes an early rate-limiting step in cholesterol biosynthesis. Genetic variations can cause differences in the response of the organism to the drug.
Identifier: PW:0000728
Parent terms: is a statin drug pathway
